Organism: Homo sapiens
Source: Harmonizome dataset GlyGen Glycosylated Proteins
Set type: glycan
Association: protein-ligand (chemical) associations curated from protein association studies
Measurement: association by literature curation

Genes (7):
ACE2, IGHG1, IGHG2, IGHG3, IGHG4, IGHM, ITIH4

Gene set: G05642HQ
Link: https://glygen.org/glycan/G05642HQ
